Organism: Homo sapiens
Source: Harmonizome dataset InterPro Predicted Protein Domain Annotations
Set type: protein domain
Association: protein-protein domain associations by sequence similarity to domain signatures
Measurement: association by computational motif search

Genes (7):
DNM1, DNM1L, DNM2, DNM3, MX1, MX2, OPA1

Set: Dynamin, GTPase domain
Link: https://www.ebi.ac.uk/interpro/entry/IPR001401
